regulation of DNA-templated transcription in response to stress (GO:0043620)
Mus musculus, miEAA, GO Annotations indirect mature

microRNAs (10):
mmu-miR-344c-3p, mmu-miR-351-5p, mmu-miR-291b-3p, mmu-miR-125a-5p, mmu-miR-9-5p, mmu-miR-124-3p, mmu-miR-344-3p, mmu-miR-324-3p, mmu-miR-125b-5p, mmu-miR-301b-3p
